colorectal adenoma
Xenopus laevis, Alliance of Genome Resources disease annotations

An intestinal benign neoplasm that has material basis in epithelial tissue of glandular origin and is located in colon and located in rectum.

Identifier: DOID:0050860
Parent terms: is a intestinal benign neoplasm; is a adenoma; is a Colorectal Neoplasms
Evidence codes: IEA electronic annotation

Associated genes (36):
- gstm1.S (glutathione S-transferase mu 1 S homeolog): implicated via orthology, IEA based on GSTM1 (Hsa)
- f5.L (coagulation factor V (proaccelerin, labile factor) L homeolog): marker via orthology, IEA based on F5 (Hsa)
- smad4.L (SMAD family member 4 L homeolog): marker via orthology, IEA based on SMAD4 (Hsa)
- gpx3.S (glutathione peroxidase 3 S homeolog): marker via orthology, IEA based on GPX3 (Hsa)
- jun.L (jun proto-oncogene L homeolog): marker via orthology, IEA based on JUN (Hsa)
- ttr.S (transthyretin S homeolog): marker via orthology, IEA based on TTR (Hsa)
- mapk8.S (mitogen-activated protein kinase 8 S homeolog): implicated via orthology, IEA based on MAPK8 (Hsa)
- birc7.S (baculoviral IAP repeat containing 7 S homeolog): marker via orthology, IEA based on BIRC7 (Hsa)
- tnfrsf1a.S (TNF receptor superfamily member 1A S homeolog): marker via orthology, IEA based on TNFRSF1A (Hsa)
- smad10.S (SMAD family member 10 S homeolog): marker via orthology, IEA based on SMAD4 (Hsa)
- raf1.S (Raf-1 proto-oncogene, serine/threonine kinase S homeolog): marker via orthology, IEA based on RAF1 (Hsa)
- ezh2.L (enhancer of zeste 2 polycomb repressive complex 2 subunit L homeolog): marker via orthology, IEA based on EZH2 (Hsa)
- ptch1.S (patched 1 S homeolog): marker via orthology, IEA based on PTCH1 (Hsa)
- txnrd3.S (thioredoxin reductase 3 S homeolog): marker via orthology, IEA based on TXNRD3 (Hsa)
- mapk8.L (mitogen-activated protein kinase 8 L homeolog): implicated via orthology, IEA based on MAPK8 (Hsa)
- tnfrsf1a.L (TNF receptor superfamily member 1A L homeolog): marker via orthology, IEA based on TNFRSF1A (Hsa)
- raf1.L (Raf-1 proto-oncogene, serine/threonine kinase L homeolog): marker via orthology, IEA based on RAF1 (Hsa)
- txnrd3.L (thioredoxin reductase 3 L homeolog): marker via orthology, IEA based on TXNRD3 (Hsa)
- smad10.L (SMAD family member 10 L homeolog): marker via orthology, IEA based on SMAD4 (Hsa)
- fos.S (FBJ murine osteosarcoma viral oncogene homolog S homeolog): marker via orthology, IEA based on FOS (Hsa)
- gstp1.L (glutathione S-transferase pi 1 L homeolog): implicated via orthology, IEA based on GSTP1 (Hsa)
- cyp24a1.L (cytochrome P450 family 24 subfamily A member 1 L homeolog): implicated via orthology, IEA based on CYP24A1 (Hsa)
- fos.L (FBJ murine osteosarcoma viral oncogene homolog L homeolog): marker via orthology, IEA based on FOS (Hsa)
- smad4.S (SMAD family member 4 S homeolog): marker via orthology, IEA based on SMAD4 (Hsa)
- gpx2.S (glutathione peroxidase 2 S homeolog): marker via orthology, IEA based on GPX2 (Hsa)
- selenos.L (selenoprotein S L homeolog): marker via orthology, IEA based on SELENOS (Hsa)
- cyp24a1.S (cytochrome P450 family 24 subfamily A member 1 S homeolog): implicated via orthology, IEA based on CYP24A1 (Hsa)
- birc7.L (baculoviral IAP repeat containing 7 L homeolog): marker via orthology, IEA based on BIRC7 (Hsa)
- ttr.L (transthyretin L homeolog): marker via orthology, IEA based on TTR (Hsa)
- gpx2.L (glutathione peroxidase 2 L homeolog): marker via orthology, IEA based on GPX2 (Hsa)
- ezh2.S (enhancer of zeste 2 polycomb repressive complex 2 subunit S homeolog): marker via orthology, IEA based on EZH2 (Hsa)
- jun.S (jun proto-oncogene S homeolog): marker via orthology, IEA based on JUN (Hsa)
- ptgis.L (prostaglandin I2 (prostacyclin) synthase L homeolog): implicated via orthology, IEA based on PTGIS (Hsa)
- gpx3.L (glutathione peroxidase 3 L homeolog): marker via orthology, IEA based on GPX3 (Hsa)
- ptch1.L (patched 1 L homeolog): marker via orthology, IEA based on PTCH1 (Hsa)
- selenos.S (selenoprotein S S homeolog): marker via orthology, IEA based on SELENOS (Hsa)
